Organism: Homo sapiens
Source: Probes & Drugs

Targets (4):
- FGFR2 (fibroblast growth factor receptor 2): biochemical pActivity 8.18
- FGFR1 (fibroblast growth factor receptor 1): covalent; biochemical pActivity 7.79
- FGFR4 (fibroblast growth factor receptor 4): inhibitor; covalent
- FGFR3 (fibroblast growth factor receptor 3): biochemical pActivity 7.9

Compound: PD168837
